Organism: Canis lupus familiaris
Source: Gene Ontology annotations
Aspect: biological process
Evidence codes: IEA electronic annotation

Genes annotated directly (1):
- SRD5A3 (steroid 5 alpha-reductase 3): involved in, IEA

GO term: polyprenol catabolic process
The chemical reactions and pathways resulting in the breakdown of polyprenols, prenols with more than 4 isoprenoid residues, which may be all-trans, or a mixture of cis and trans.
Identifier: GO:0016095
Synonyms: polyprenol breakdown; polyprenol catabolism; polyprenol degradation
Parent terms: is a isoprenoid catabolic process; is a polyprenol metabolic process; is a alcohol catabolic process
